# chronic atrial and intestinal dysrhythmia

Organism: Rattus norvegicus
Source: Rat Genome Database disease ontology annotations
Evidence codes: ISO sequence orthology

A syndrome characterized by a unique combination of cardiac arrhythmias and intestinal pseudo-obstruction. It has material basis in the mutated SGOL1 protein. Distinctive clinical features include atrial dysrhythmias, sick sinus syndrome (SSS) and valve anomalies and chronic intestinal pseudo-obstruction (CIPO).

Genes annotated directly (1):
- Sgo1 (shugoshin 1): ISO from OMIM; ISO from ClinVar PMID:25741868

Identifier: DOID:0060339
Synonyms: CAID; CAID syndrome
Parent terms: is a intestinal pseudo-obstruction; is a heart disease; is a syndrome; is a Cardiac Arrhythmias
